GO term: alphav-beta3 integrin-HMGB1 complex
Species: Rattus norvegicus
Database: Gene Ontology annotations
Description: A protein complex that consists of an alphav-beta3 integrin complex bound to high mobility group box 1 protein.
Identifier: GO:0035868
Synonyms: alphav-beta3 integrin-high mobility group box 1 complex
Parent terms: is a plasma membrane protein complex
Aspect: cellular component
Evidence codes: IEA electronic annotation; ISO sequence orthology

Genes annotated directly (3):
- Hmgb1 (high mobility group box 1): part of, ISO
- Itgav (integrin subunit alpha V): part of, IEA; ISO
- Itgb3 (integrin subunit beta 3): part of, IEA; ISO
